Organism: Homo sapiens
Source: Enrichr library Human Phenotype Ontology
Set type: genes associated with a phenotype
Resource: http://www.human-phenotype-ontology.org/

Genes (21):
CNTNAP2, CTNS, EPM2A, GBA1, GCH1, GLB1, GRN, HEPACAM, HEXB, HSD17B10, IDUA, ITM2B, LMNB1, NAGLU, NHLRC1, PTS, QDPR, RAB27A, RRM2B, SUMF1, TINF2

Set: Progressive neurologic deterioration (HP:0002344)
